Disease: cerebellar atrophy, developmental delay, and seizures
Species: Homo sapiens
Database: GenCC gene-disease validity submissions
Identifier: MONDO:0060551

Genes (1):
- KCNMA1 (potassium calcium-activated channel subfamily M alpha 1): moderate (autosomal recessive, Ambry Genetics); strong (autosomal recessive, Labcorp Genetics (formerly Invitae)) PMID:27567911 PMID:29545233; strong (autosomal recessive, G2P) PMID:27567911 PMID:29545233; strong (autosomal recessive, PanelApp Australia) PMID:15937479 PMID:26195193
